# Chromosome 11

Organism: Sus scrofa
Source: miEAA, miRBase Chromosomes mature

microRNAs (12):
- ssc-miR-17-5p
- ssc-miR-9814-3p
- ssc-miR-19b
- ssc-miR-9803-5p
- ssc-miR-20a-5p
- ssc-miR-17-3p
- ssc-miR-19a
- ssc-miR-92a
- ssc-miR-7144-3p
- ssc-miR-18a
- ssc-miR-7144-5p
- ssc-miR-20a-3p
